# Aceclofenac

Organism: Homo sapiens
Source: DSigDB
Evidence: ChEMBL activity

Targets (1):
- CYP2C9 (cytochrome P450 family 2 subfamily C member 9): AC50 1584.89 nM; Potency 1584.9 nM
